Gene set: Anteromedial visual area, layer 6a
Species: Mus musculus
Database: Enrichr library Allen Brain Atlas
Set type: genes expressed above or below the brain average in a brain structure
Resource: http://www.brain-map.org/

Up-regulated or higher (301):
Lamc2, Dusp3, Crebbp, Krt80, Srd5a2, Cdkn1a, Gpi1, Tbc1d22b, Usp36, Hacd2, Psmc3ip, Cntn3, Tatdn2, Taf4, Il17a, Nemp1, Psmf1, Dpf1, Fnbp4, Nop53, Katnal1, Rnf111, Il18r1, Tra2a, Mtf2,
KIAA1715, Fgf5, Adnp2, Eif3c, Madd, Upk2, Actc1, Flad1, Tg, C14ORF93, Psd3, Cd34, Pfkm, Hddc3, Pcdha9, Engase, Cxadr, Ly6e, Scarf1, Zfp281, Arfgef1, Pqbp1, Faf2, Egfl7, Ppp2r2c,
Ttbk1, Cdipt, Ppid, Zfp74, Wfikkn2, Cfap251, Lima1, Ptpn14, Midn, Fgf8, Cd2bp2, Cdh19, Prkcb, Bend5, Lrfn3, Itgav, Trim54, Susd5, Bmf, Sytl2, Fbxw5, Hip1r, Dcbld2, Hnrnpab, Sack1f,
Plp2, Stx1b, Scn1b, Mta2, Bpifb2, Pim3, Herpud1, C17ORF53, Klf2, Smyd5, Sft2d1, Pop4, Ptbp1, Myo5a, Bicra, Pmpca, Rfx1, Lsm6, Nfix, Dennd5b, Doc2a, Pex11a, Atp1a1, Gadd45b, Ptpn23,
Oxct1, Cdh12, Sec11a, Igsf9b, Sdhaf2, Vsig4, Zfand3, Spats2l, Grk6, Ttc13, Ccn1, Fhip1b, Nptx2, Puf60, Dctn6, Ppm1l, Pak5, Trak2, KIAA1462, Arhgap32, Phactr3, Purb, Slc4a10, Atrx, Zscan5b,
Meis3, Mapk10, Afap1l1, Rictor, C21ORF2, Cacnb4, Nr0b1, Wipf2, Opn1sw, Pld4, Clstn3, Syp, Chmp4c, Mybl1, Mto1, Klc1, Fgf6, Polr3gl, Gale, Dync2i1, Cyfip2, Tram1l1, Gnl1, Dvl2, Rhbdl2,
Cnn2, Ntm, Insm2, Kcnq5, Neurog1, Psmb7, Bhlhe40, Bcas2, Adam15, Hes5, Impdh1, Hhipl1, Smpd1, Bpifb3, Slc14a2, Maf1, Ngrn, Arfip2, Tnfrsf19, Osbpl10, Atpaf2, Togaram1, Gins1, Fbxl12, Ephb6,
Gipc1, Rnf24, Sun1, Bltp1, Ulk3, Hoxa5, Pkn1, Mnt, Grm3, Sf3a3, Lratd2, Pigh, Tnrc18, Lilra5, Upb1, Fem1b, Cenpb, Helb, Tpd52, Adpgk, Ube4a, Srp68, Hkdc1, Sox8, Ppp2r5d,
Abraxas1, C2ORF70, Tanc2, Akap7, Setd1a, Rab3gap2, Rundc1, Stac2, Cer1, Actr10, Mrpl48, Ppme1, Hrh1, Ptges3l, Mical3, Pdgfb, Wdr86, Rxylt1, Ak2, Mib2, Fos, Herc4, Nup160, Hdlbp, Ubxn1,
Ltk, Kbtbd11, Arhgef3, Klf9, Ttc21b, Nherf4, Trim39, Cd79b, Gipc2, Satb2, Sfxn3, H1f6, Atp12a, Sgk2, Sdk2, Mical2, Glt8d2, Hoxc12, TAS2R40, Rab11fip4, Pomgnt1, Trib1, Rgs7, Dscc1, Wnt9a,
Antxr2, Satb1, Fndc4, Sh2b2, Etv2, Dhh, Dkk3, Pcdha12, Zbtb16, Snrnp25, Ube2c, Unc45a, Or2ag1, Rhbdl3, Arl16, Vps13a, Snx14, Psmc3, Pamr1, Atp2a2, Pcsk1, Ap4s1, Maff, Sox17, CLEC18B,
Rhobtb2, Scamp5, Sirt6, Nr4a1, Ticam2, Myl4, Lpcat4, Gnl2, Mef2d, Cggbp1, Atp8b2, Clk3, Slc7a6, Ccdc90b, Trim32, Ddx50, Pdlim1, Hs3st2, Irgq, Nudt4, Fadd, Hmgcr, Lrrtm2, Zmynd8, Rock1,
Ptprs

Down-regulated or lower (300):
Ppcs, Or1n2, Grhl2, Anxa2, Osm, Kdelr2, Krt17, Me1, Samhd1, Gmds, Aqp4, Dpy19l4, Hdc, Ccnj, D2hgdh, Dcbld1, Ret, Mylk, B3gnt8, Cd69, Tcn2, Ufsp1, Pkd2l2, Pth, Zdhhc12,
Lin9, Prr5l, Bicc1, KIAA1751, Dtna, Acaa2, Fut4, Rhbdf2, Tmc4, Plbd1, Fbxl13, Wee2, Steap1, Abhd3, Gstm2, Angptl4, Tnk1, Slc39a12, Qprt, Kcnj13, Or11h6, Tmem171, C1ORF53, Tlr8, Serpind1,
Notch4, Peg10, Dsp, Atp4a, Phox2a, Foxa1, Magt1, Pax9, Cldn9, Cdh17, Alkbh3, Nell1, Txndc5, Tlr9, Or4m1, Tnn, Cul7, Gal, Dgka, Scpep1, Slc25a24, Tigd4, Cd74, Slc17a6, Slc22a15,
Ahsg, Plaat5, Rec8, Twsg1, Lrrc46, Avpr2, Msl1, CSHL1, Dytn, Tbc1d4, Tas1r2, Rtkn2, Enox2, Agrn, Tmem186, Top3b, Palb2, Lrrc27, Plin1, Glo1, DUSP13, C9ORF43, Pabpc4, Sh2d1b1, Dlk1,
Tbxas1, Ace, Or4c3, Phactr2, Wdpcp, Cyp26a1, Aldh9a1, Pdik1l, Rfk, Srebf1, Ankrd22, Cpn1, Mia2, Ppih, Spata13, Amdhd2, Styxl2, Mmp9, Tlr7, Insl5, Dnaja4, Nhs, Slc16a9, LOC730159, Plcb3,
Ddah2, Col5a2, Tmem207, Adamts12, Cdh23, Ccdc78, Sec31b, Entpd2, Mmp11, Traf3ip2, C19ORF24, Peli3, Tex12, C1ORF74, Idh2, Arhgef16, Angpt1, Slc5a3, Tmub1, Ghr, Ift52, Apool, C22ORF23, Aurkb, Gckr,
Pou2f1, Mmut, Pts, Gprin2, Entpd5, Nalcn, Pag1, Capza1, Abcd4, Rnf151, Sox13, Mgarp, Svopl, Tas2r138, Plekhf2, Colec12, Haus8, Fgl1, Trarg1, Sema3d, LGALS9B, Acer1, Olfml1, Krtcap2, Tspan4,
Wdfy4, Il6ra, Kcnk7, Ucp3, Rrad, Homer3, Pgm3, C12ORF42, Elmo3, Clvs2, Sdc4, Ap3s2, Cndp1, Calr3, Vegfd, Ifi204, Tshr, C1ORF115, Pacrgl, Tgif2lx1, Slc2a4, Kctd21, Capsl, Vit, Upf2,
Ndufaf1, Pigv, Ugt2b5, Akr1b10, H1f8, Hmga1, C1ORF189, Cyp2e1, Pigp, Slc6a13, Ccne2, Fndc5, Agmo, Sgpp1, Cdk5, Mep1b, Irf1, Cd200r1, Fxyd1, Kctd9, Plk3, C10ORF11, Clec16a, Bbox1, Ebf3,
Lamb2, C17ORF74, Tram2, Adam28, Col11a1, Asf1b, Snx20, Mvk, Edem1, Aif1l, Shh, Parva, Iqcb1, Wfdc1, Lrch1, Adi1, Ctnna3, Itga10, Hopx, Pstpip1, Lgals8, Eddm3b, Tmprss12, Slc16a4, Rftn1,
Fblim1, Rgs3, Als2, Cav1, Cd5l, Slc26a2, Dck, Zup1, Adcy7, Sox5, Col6a6, Vcl, Mzf1, Arhgef10, C9ORF64, Gtf3c5, Garin5a, Catsper3, Cachd1, Kcne4, Jmjd8, Elof1, Zfp423, Tmem117, Slfnl1,
Ndufaf2, Slc41a3, Tap1, Slamf9, Cntln, P2ry10, Galnt1, Ccrl2, Amy2b, Zbtb49, Lyzl1, Cd48, Aox1, Ppm1n, Oprm1, C4ORF33, Hck, Scarb1, Pigf, Mtap, Tmpo, Gtf3c2, Gfra1, Rfxank, Mid1
